microRNA set: regulation of cardiac muscle hypertrophy (GO:0010611)
Species: Homo sapiens
Database: miEAA, GO Annotations mature

microRNAs (1):
- hsa-miR-20a-5p
